# endoplasmic reticulum unfolded protein response (GO:0030968)

Organism: Mus musculus
Source: miEAA, GO Annotations indirect mature

microRNAs (64):
mmu-let-7b-5p, mmu-miR-122-5p, mmu-miR-124-3p, mmu-miR-125a-5p, mmu-miR-128-3p, mmu-miR-129-5p, mmu-miR-136-5p, mmu-miR-146a-5p, mmu-miR-15a-5p, mmu-miR-16-5p, mmu-miR-17-5p, mmu-miR-181a-5p, mmu-miR-181b-5p, mmu-miR-1897-3p, mmu-miR-1897-5p, mmu-miR-1912-3p, mmu-miR-194-5p, mmu-miR-195a-5p, mmu-miR-1960, mmu-miR-205-5p, mmu-miR-208a-3p, mmu-miR-208b-3p, mmu-miR-216a-5p, mmu-miR-217-5p, mmu-miR-22-3p,
mmu-miR-223-3p, mmu-miR-24-1-5p, mmu-miR-24-2-5p, mmu-miR-290a-5p, mmu-miR-292a-5p, mmu-miR-302a-3p, mmu-miR-3059-5p, mmu-miR-3062-5p, mmu-miR-30e-5p, mmu-miR-3108-5p, mmu-miR-329-3p, mmu-miR-340-5p, mmu-miR-345-3p, mmu-miR-34a-5p, mmu-miR-362-3p, mmu-miR-362-5p, mmu-miR-3964, mmu-miR-449a-5p, mmu-miR-455-3p, mmu-miR-466f-3p, mmu-miR-466i-3p, mmu-miR-466l-3p, mmu-miR-466m-3p, mmu-miR-466o-3p, mmu-miR-466q,
mmu-miR-467f, mmu-miR-484, mmu-miR-499-5p, mmu-miR-511-5p, mmu-miR-5110, mmu-miR-5128, mmu-miR-669c-3p, mmu-miR-669f-3p, mmu-miR-692, mmu-miR-712-5p, mmu-miR-741-3p, mmu-miR-758-3p, mmu-miR-7a-5p, mmu-miR-93-5p
